Organism: Rattus norvegicus
Source: Gene Ontology annotations
Aspect: cellular component
Evidence codes: IBA biological aspect of ancestor; IEA electronic annotation; ISO sequence orthology

Genes annotated directly (2):
- Cdc7 (cell division cycle 7): part of, IEA; ISO
- Dbf4: part of, IBA; ISO

GO term: Dbf4-dependent protein kinase complex
A heterodimeric protein complex required for the activation of DNA replication origins; comprises a catalytic subunit and a regulatory subunit (in Saccharomyces, Cdc7p and Dbf4p, respectively); complexes identified in other species generally contain proteins related to the Saccharomyces proteins.
Identifier: GO:0031431
Synonyms: DDK
Parent terms: is a nuclear protein-containing complex; is a serine/threonine protein kinase complex
